# RBPMS

Organism: Homo sapiens
Source: Harmonizome dataset NURSA Protein-Protein Interactions
Set type: interacting protein
Association: protein-protein associations by co-occurrence of proteins in complexes recovered using IP-MS
Measurement: protein complex by immuno-precipitation followed by mass spectrometry

RNA binding protein with multiple splicing. This gene encodes a member of the RNA recognition motif family of RNA-binding proteins. The RNA recognition motif is between 80-100 amino acids in length and family members contain one to four copies of the motif. The RNA recognition motif consists of two short stretches of conserved sequence, as well as a few highly conserved hydrophobic residues. The encoded protein has a single, putative RNA recognition motif in its N-terminus. Alternative splicing results in multiple transcript variants encoding different isoforms. [provided by RefSeq, Jun 2013] (NCBI Entrez Gene Database, 11030)

Genes (3):
TANC2, OPRPN, CEP152

Link: http://www.ncbi.nlm.nih.gov/gene/11030
